Transcription factor: ZNF112 (zinc finger protein 112)
Species: Homo sapiens
Database: ChEA3 tissue library, pancreas
Content: genes co-expressed with the factor in samples of this tissue

Co-expressed genes (300):
PDIK1L, ZNF420, ZNF254, RAB12, SYT14, BROX, ZNF285, SENP2, EPM2A, AQR, BAG4, MTNAP1, MIER3, HS3ST3B1, DCUN1D3, FMR1, RBBP5, ZNF727, USP44, GRPEL2, ADNP, ZNF770, MKLN1, DR1, ZSCAN20,
TSPYL1, ERBB4, FBXW2, ATP8A2P2, SERAC1, STRBP, ZBTB1, FAM76A, NMD3P1, TADA1, RP11-474L11.5, CTD-2561J22.2, DMGDH, ARIH1, SDHCP4, KIAA0825, ZNF578, CRB1, COPS4, AC073264.10, ZNF723, CDC42SE1, ZNF284, PMS2P5, SHLD2P2,
NPM1P14, OTUD4P1, EFR3B, NDUFB4P2, RP11-309P22.1, OR2H2, FBXL17, SDAD1P2, DASS-23B5.1, RP11-420K14.1, KCTD7, ERHP1, WIF1, TPT1P11, CTD-3233P19.8, AC090453.1, RP3-341D10.1, GTF2IRD2P1, NPM1P11, UBE2NL, ZNF72BP, ZNF92P2, RP4-775C13.1, RP11-104C4.6, ADRB1,
CMB9-14B22.1, ZNF876P, AK6P2, RPL22P18, CNKSR2, RPS3AP5, MTND5P21, TEX56P, RPS5P7, HNRNPA1P28, CDY7P, RP11-347H15.2, AC025263.3, MTND2P40, MARK2P8, ZNF66, RP3-455H14.1, TSPY5P, CTAGE12P, RP11-548N1.1, GNAQP1, RP11-382J24.2, PSMC1P3, AC004386.4, NAA35,
RP11-329N22.2, RP11-307L3.2, FUCA1P1, RPS3AP46, GPR85, RP6-159A1.2, RP5-964H19.2, SEC63P2, PPP1R12BP1, RP11-534I8.1, RP11-364M6.1, RP11-480O10.2, ZNF736P11Y, UBE2HP1, RP11-159K7.1, CTD-2299E8.1, RPL7P36, UBTFL9, CTD-2538A21.1, AC004938.5, PPM1N, RP5-928E24.4, GCM1, VN1R8P, RP11-638L3.4,
CFAP53, HMGN1P14, TTC39C, FARSBP1, OR7E55P, GBP1P1, MTATP8P2, RP11-266E8.2, RP13-383K5.4, PRAMEF17, CTD-2062F14.2, AKAP17BP, RPGRIP1, VEZF1P1, LARP1BP1, DNAJB5P1, RPL7AP69, MTND1P14, MTHFD2P1, TUBB4BP7, RP11-350G24.2, RP11-43P5.1, BRD7P1, NKX3-1, AC010733.5,
EMX2, HNRNPA1P47, RP11-472B18.1, ZNF300P1, KRTAP5-4, RP4-791C19.1, RP11-1217F2.22, FGF8, NT5C3AP1, RP11-113I24.1, CCNL2P1, SLC25A48, AC073055.2, CYCSP35, GAN, RP11-703I16.3, MSX1, RPL4P1, SPATA6, OR8B5P, IMPDH1P6, METTL16, PPP1R2B, AC091493.1, OR7E148P,
RP11-66N5.2, MTND4P13, HTATSF1P1, RPS20P35, RP11-93O17.2, RP1-292B18.1, ZNF849P, CELF5, MYOG, SPMIP2, SVIL2P, RP11-342F17.2, OR7E35P, IFNL3P1, RP11-531F16.3, RP11-608O8.2, AC013470.6, ST13P3, LMO3, GRM3, RP11-628J14.1, DLX6, HNRNPA1P23, SCUBE1, ENO4,
ZNF98, PGK1P2, SLC35G3, RP11-792A8.3, USF1, AC008686.1, DDX6P2, BCL10, NAP1L1P2, CD3G, ZNF107, ZNF93, BCDIN3D, AC017078.1, RP11-883G10.1, ZNF680P1, CDKL1, SLC30A7, LYPD4, TPT1P12, KLHL34, RP11-255H23.2, UBTFL11, ZNF733P, ZBTB33,
YWHAZP3, HSP90AB3P, RP11-613H2.2, RPS2P45, RPL23AP19, PPIL6, PSG2, WNT3, RNASEH2B, WDR36, RP11-532L16.1, ABC7-42418200C9.1, CT55, SERBP1P1, RPL6P21, OR7E21P, MPZL3, PDGFA, INTS6, RP11-349N19.2, LY75-CD302, AC015688.3, BNIP3P8, SHCBP1L, KLLN,
CCNDBP1, RP11-466F5.9, RAD51AP1P1, CRYBG3, KCNIP4, CIBAR1P1, RP11-175P19.2, OFD1P17, RP11-359H18.2, ZNF519P3, EIF2S2P5, MARVELD2, SLC13A1, YWHAQP7, RP11-463D19.2, OPRK1, SBNO1, MYADML, RP11-494M8.1, ZNF736P1Y, TBR1, MTND5P29, RP11-163G10.2, EYA1, RP11-503N18.5,
RP11-39C10.1, HMGB3P5, GSTA9P, SYCP3, RP4-673D20.6, IL5RA, MARCHF7, HNRNPCP3, RHD, RPL7AP10, AC011043.2, AC011841.1, RP11-114M5.1, PIAS2, TRIM23, RP11-516A11.1, RHOXF2B, CDR1, RPS6P21, NIFKP4, CSRP3, SYT9, ZNRF2, TDRD6, NMD3
